# MLL3/4 complex (GO:0044666)

Organism: Caenorhabditis elegans
Source: WormEnrichr library GO Cellular Component AutoRIF Predicted zscore
Set type: genes predicted for the term from their co-expression with genes already linked to it

Genes (200):
pkn-1, jmjd-2, T23C6.4, snr-1, dpy-21, lido-9, ceh-58, cdl-1, mig-2, dct-1, aho-3, B0393.8, hil-2, rib-2, lin-66, epc-1, wnk-1, lgl-1, cdt-1, dao-5, ebax-1, atg-18, lsy-22, chd-7, lsy-2,
C52B9.8, memb-1, ced-4, F13C5.2, hel-1, sam-4, sto-1, let-526, ain-1, Y71A12B.18, kal-1, arrd-4, Y54G11A.9, K04B12.2, let-418, pbrm-1, F59E12.9, fbxc-40, Y54E10BL.3, K04G7.1, F09C8.2, cash-1, baz-2, top-1, ZK1053.4,
sex-1, gnrr-2, lig-4, R04A9.7, C42D4.18, die-1, rnp-1, swan-2, cks-1, bet-2, atz-1, eya-1, htz-1, ztf-29, bath-9, cdc-14, C02F5.12, cfim-1, elof-1, ceh-38, chd-3, ash-2, sel-12, taf-10, mag-1,
C06A6.2, hpl-1, nfyb-1, F20C5.6, cnt-2, T07A9.15, ekl-4, igcm-4, T09B4.5, goa-1, epn-1, T05H4.11, swsn-4, T23F2.5, his-72, alg-2, pqn-41, dpff-1, F54E7.9, K10C3.4, tam-1, F33E2.5, hrpa-1, hlh-14, C06E1.1,
dpy-22, tres-1, skr-21, lin-26, F52D10.2, F59C12.3, M01B2.10, ubc-3, flcn-1, ZK484.3, C40A11.4, mbk-2, Y37E11AM.2, pix-1, spat-3, EEED8.15, F54D5.5, hmr-1, efn-4, epg-7, fox-1, snpn-1, pqn-53, cgp-1, mdt-18,
sdn-1, chdp-1, nfya-1, sorf-1, cap-2, F53H1.4, F28C10.3, ZK856.11, C09E7.4, lsy-12, C50F4.6, C56E6.2, coh-1, let-607, W09G3.8, rsp-6, nra-3, swsn-7, hlh-2, ani-1, T20F5.6, C05D9.7, cht-1, cdc-73, hrpr-1,
pig-1, egl-27, T26C12.3, C08F1.10, ain-2, inx-3, unc-61, nhr-20, T23F11.4, swsn-1, fbxc-51, hpk-1, jhdm-1, mrg-1, sax-3, cbp-1, F48E3.6, mab-20, F54B11.5, Y87G2A.18, E02D9.1, elt-1, nrd-1, sup-17, hmg-1.2,
saps-1, F54D10.5, rbr-2, F38B7.3, C35E7.5, attf-2, fnta-1, dpy-27, ceh-86, VB0393L.2, mdt-10, asd-1, cdc-25.2, nova-1, his-24, pola-1, gei-4, rsp-4, pqn-21, rbm-22, nuaf-6, rsp-2, unc-84, atg-5, lin-37
